Organism: Arabidopsis thaliana
Source: Gene Ontology annotations
Aspect: biological process
Evidence codes: IBA biological aspect of ancestor; IC inferred by curator; IDA direct assay; IEA electronic annotation; IGI genetic interaction; IMP mutant phenotype; ISS sequence or structural similarity

Genes annotated directly (15):
- AT4G32060 (calcium-binding EF hand family protein): acts upstream of or within, IDA PMID:26530087 | involved in, IEA
- MCA2 (PLAC8 family protein): involved in, IBA
- GLR1.1 (glutamate receptor 1.1): involved in, IDA PMID:18625242
- AT5G36290 (Uncharacterized protein family (UPF0016)): involved in, IGI with SGD:S000003135 PMID:35993897
- GLR3.4 (glutamate receptor 3.4): acts upstream of or within, IDA PMID:22447719 | involved in, IMP PMID:18162597
- ECA1 (ER-type Ca2+-ATPase 1): involved in, IGI with UniProtKB:P13586 PMID:9238019
- CAX1 (cation exchanger 1): acts upstream of or within, IDA PMID:8710949 | involved in, IEA
- GLR1.4 (glutamate receptor 1.4): involved in, IDA PMID:18625242
- TPC1 (two-pore channel 1): acts upstream of or within, IC PMID:11577183; IMP PMID:11577183 | involved in, IBA
- AT1G64150 (Uncharacterized protein family (UPF0016)): acts upstream of or within, IMP PMID:27302341 | involved in, IEA
- ECA2 (ER-type Ca2+-ATPase 2): acts upstream of or within, ISS PMID:10433975
- MCA1 (PLAC8 family protein): acts upstream of or within, IMP PMID:17360695 | involved in, IBA
- CAX2 (cation exchanger 2): acts upstream of or within, IDA PMID:8710949 | involved in, IEA
- ECA3 (endoplasmic reticulum-type calcium-transporting ATPase 3): acts upstream of or within, ISS PMID:10433975 | involved in, IEA
- GLR3.3 (glutamate receptor 3.3): involved in, IMP PMID:18162597

Genes annotated directly: involved in, IEA (5):
CAX3, CAX5, AT4G13590, CAX6, CAX4

Genes annotated directly: involved in, ISS (16):
GLR2.1 GLR2.5 GLR3.6 GLR5 GLR2.3 GLR2.8 GLR2.7 GLR1.3 GLR2.2 GLR2.4 GLUR2 GLR2 GLR2.9 ATGLR1.2 GLR3.5 GLR2.6

Further genes annotated to more specific terms (69):
- AT1G25520 (Uncharacterized protein family (UPF0016))
- CNGC4 (cyclic nucleotide-gated cation channel 4)
- AT1G09575
- PLC8 (phosphatidylinositol-speciwc phospholipase C8)
- AT1G11960 (ERD (early-responsive to dehydration stress) family protein)
- CNGC19 (cyclic nucleotide gated channel 19)
- ACA9 (autoinhibited Ca(2+)-ATPase 9)
- ACA8
- PLC1 (phospholipase C1)
- AT4G31040 (CemA-like proton extrusion protein-like protein)
- CNGC15 (cyclic nucleotide-gated channel 15)
- CNGC12 (cyclic nucleotide-gated channel 12)
- PLC9 (phosphatidylinositol-speciwc phospholipase C9)
- ACA2
- ANNAT1 (annexin 1)
- AT5G47130 (Bax inhibitor-1 family protein)
- AT2G34030 (Calcium-binding EF-hand family protein)
- AT3G63380 (ATPase E1-E2 type family protein / haloacid dehalogenase-like hydrolase family protein)
- APC1 (Mitochondrial substrate carrier family protein)
- AT4G15470 (Bax inhibitor-1 family protein)
- CNGC13 (cyclic nucleotide-gated channel 13)
- AT4G14730 (Bax inhibitor-1 family protein)
- CNGC6 (cyclic nucleotide-gated channel 6)
- AT2G40116 (Phosphoinositide-specific phospholipase C family protein)
- CNGC7 (cyclic nucleotide gated channel 7)
- APC2
- AT2G23790
- AT3G12030 (transmembrane/coiled-coil protein (Protein of unknown function DUF106, transmembrane))
- CNGC11 (cyclic nucleotide-gated channels)
- ACA4
- AT4G02690 (Bax inhibitor-1 family protein)
- AT1G53210
- AT1G57610
- CNGC16 (cyclic nucleotide-gated channel 16)
- CNGC9 (cyclic nucleotide gated channel 9)
- ACA11 (autoinhibited Ca2+-ATPase 11)
- AT1G68650 (Uncharacterized protein family (UPF0016))
- AT1G29020 (Calcium-binding EF-hand family protein)
- AT5G06660 (transmembrane/coiled-coil protein (Protein of unknown function DUF106, transmembrane))
- AT5G66650
- AT5G53010 (calcium-transporting ATPase)
- CNGC18 (cyclic nucleotide-gated channel 18)
- BIL4 (Bax inhibitor-1 family protein)
- ACA7
- ACA1
- CNGC3 (cyclic nucleotide gated channel 3)
- CNGC8 (cyclic nucleotide gated channel 8)
- CNBT1 (cyclic nucleotide-binding transporter 1)
- AT2G34020 (Calcium-binding EF-hand family protein)
- PLC4 (phosphatidylinositol-speciwc phospholipase C4)
- CNGC14 (cyclic nucleotide-gated channel 14)
- CNGC17 (cyclic nucleotide-gated channel 17)
- AT4G36820
- AT3G22910 (ATPase E1-E2 type family protein / haloacid dehalogenase-like hydrolase family protein)
- APC3 (Mitochondrial substrate carrier family protein)
- AT1G03070 (Bax inhibitor-1 family protein)
- PLC5 (phosphatidylinositol-speciwc phospholipase C5)
- PLC2 (phospholipase C 2)
- AT1G29025 (Calcium-binding EF-hand family protein)
- AT4G17580 (Bax inhibitor-1 family protein)
- DND1 (Cyclic nucleotide-regulated ion channel family protein)
- ACA10 (autoinhibited Ca(2+)-ATPase 10)
- CNGC5 (cyclic nucleotide gated channel 5)
- BI1 (BAX inhibitor 1)
- CNGC1 (cyclic nucleotide gated channel 1)
- AT5G42610
- CNGC10 (cyclic nucleotide gated channel 10)
- ECA4 (endomembrane-type CA-ATPase 4)
- AT3G55940 (Phosphoinositide-specific phospholipase C family protein)

GO term: calcium ion transport
The directed movement of calcium (Ca) ions into, out of or within a cell, or between cells, by means of some agent such as a transporter or pore.
Identifier: GO:0006816
Synonyms: calcium transport
Parent terms: is a metal ion transport
Child terms with annotated genes: Golgi calcium ion transport (5); calcium ion import (2); calcium ion transmembrane transport (105)
